Organism: Candida albicans SC5314
Source: Gene Ontology annotations
Aspect: biological process
Evidence codes: IBA biological aspect of ancestor; IGI genetic interaction

Genes annotated directly (4):
- EIS1: involved in, IBA
- LSP1 (lipid-binding protein): acts upstream of or within, IGI with CGD:CAL0000179346 PMID:27009204 | involved in, IBA
- NCE102 (Nce102p): involved in, IBA
- PIL1 (lipid-binding protein): acts upstream of or within, IGI with CGD:CAL0000186520 PMID:27009204 | involved in, IBA

GO term: eisosome assembly
The aggregation, arrangement and bonding together of a set of components to form an eisosome, a cell part that is composed of the eisosome membrane and eisosome filaments. The eisosome membrane, also called the MCC domain, is a furrow-like plasma membrane sub-domain with associated integral transmembrane proteins. The eisosome filaments form a scaffolding lattice on the cytoplasmic face of the membrane.
Identifier: GO:0070941
Parent terms: is a cellular component assembly
